Organism: Mus musculus
Source: miEAA, GO Annotations indirect mature

microRNAs (18):
- mmu-let-7b-5p
- mmu-miR-124-3p
- mmu-miR-136-5p
- mmu-miR-15a-5p
- mmu-miR-181a-5p
- mmu-miR-190a-5p
- mmu-miR-24-3p
- mmu-miR-26a-5p
- mmu-miR-297a-5p
- mmu-miR-297b-5p
- mmu-miR-297c-5p
- mmu-miR-3078-5p
- mmu-miR-466d-5p
- mmu-miR-466i-5p
- mmu-miR-466k
- mmu-miR-466l-5p
- mmu-miR-694
- mmu-miR-742-3p

microRNA set: ion channel modulating, G protein-coupled receptor signaling pathway (GO:0099105)
